# NCAPD3

Organism: Homo sapiens
Source: Enrichr library BioPlex 2017
Set type: proteins that physically interact with the named protein or belong to its complex
Resource: http://bioplex.hms.harvard.edu/

Genes (13):
ACTBL2, BIN1, EPHA1, GAPDHS, H1-2, LZTS2, NCAPH2, PPP2CA, PPP2R1A, PPP2R1B, PPP2R2D, RIC3, SYNE4
